Organism: Mus musculus
Source: miEAA, miRTarBase mature

microRNAs (2):
mmu-miR-743a-3p, mmu-miR-743b-3p

microRNA set: Cxcl3
